Pathway: HDR through MMEJ (alt-NHEJ)
Species: Rattus norvegicus
Database: Reactome, Enrichment Map gene sets
Identifier: R-RNO-5685939.1
Note: members projected from human orthologs

Genes (12):
Brca2, Fen1, Lig3, Mre11, Nbn, Parp1, Parp2, Polq, Rad50, Rad52, Rbbp8, Xrcc1
